Organism: Homo sapiens
Source: ChEA3 tissue library, ovary
Content: genes co-expressed with the factor in samples of this tissue

Co-expressed genes (300):
RPRD1A, ELP2, DSG2, RNF138, MOB1A, LMAN1, SF3B1, SCYL2, CGGBP1, ZNF664, AFTPH, ALG10B, SS18, SPAST, ZNF322, CREB1, MEX3C, TRAPPC8, NCKAP1, GALNT1, SP3, SPIN1, ZNF770, ZNF451, IMPACT,
ARK2N, SLC30A6, XPO1, TMED2, ZNF518A, PPP4R2, CAND1, ZNF271P, ARL5B, ELMOD2, HNRNPLL, CSNK2A1, HAPSTR1, DDX6, GABPA, CFAP97, SLC35A5, ZFR, ZNF680, FEM1B, ZNF33A, RBBP9, SLC30A9, CCNT2, SINHCAF,
XRN2, DYRK2, RPL17, ATP5F1A, FOXN2, POLR2B, ZNF148, ATL2, ATXN7L3B, TIA1, ZBTB44, MIB1, FAM8A1, UBE3A, PRKCI, MAP9, AGFG1, MTX3, OSBPL8, CCNT1, GPBP1, PRKAR1A, FAM20B, ZC3H11A, XRCC5,
ZKSCAN8, TASOR2, RAB22A, SRP9, SLC71A1, CANX, PAIP1, SEPTIN2, ZNF146, SERP1, MTPN, RLF, ANKIB1, SMAD2, SELENOI, ARPP19, VEZF1, IREB2, CUL5, ARL5A, PURB, TM9SF2, PPM1A, ADNP, ZBTB1,
ZNF292, ZBTB33, TSN, UFL1, KRIT1, PHIP, AZIN1, BAG5, ZFP62, REST, DYM, TRUB1, B3GNT2, ZNF644, DHX40, RBBP4, FBXO28, PCMTD2, POLR2M, IER3IP1, UBXN4, LRPPRC, MKLN1, ITCH, FBXL4,
TRMT1L, ZMYM4, TOMM20, ZYG11B, THUMPD1, GNA13, PLCG2, H1-2, RHOQ, MAP3K2, PAWR, CAPRIN1, VPS35, CEP20, PYURF, BNIP2, FBXL3, RPS3A, UBE2D3, ZMPSTE24, TMEM263, TMED10, CBX5, PREPL, BTBD1,
MARCHF7, PCNP, SHOC2, BIRC6, WAPL, MFN1, API5, TBL1XR1, SLC25A36, ADD3, CLTC, ATRN, TMPO, NUDT3, LIMS1, AGL, PIGN, EIF1AX, RBM27, DPY19L4, SSR1, PIK3C2A, RMND5A, NUP205, FHIP2A,
GNAQ, IL13RA1, ZMYND11, RLIM, LARP4, USP1, NAA50, ZNF800, TMEM230, CBR4, UBFD1, IRF2BP2, INTS14, ZNF107, LMBR1, SLC38A2, ZNF730, ERGIC2, MRPL42, RIF1, HBP1, MIER1, FAM204A, BMPR1A, WASL,
PIAS2, ZMYM2, TMEM33, YTHDF2, SOCS6, PTCD3, MAN1A2, ZBTB41, TWSG1, NKAPD1, DESI2, LRRC58, ASNSD1, RIMOC1, PTAR1, ZNF681, RAB2A, PTPN4, TXNL1, GPBP1L1, HIPK3, SPCS3, ZNF649, BBS10, IFNGR2,
MOB1B, NACA, SUB1, GDI2, MORC3, TAOK1, FGD4, ARL1, ZNF543, TMEM106B, PNRC1, PDS5A, SPTY2D1, RPS15A, TMEM260, NUP155, COQ7, CACUL1, CLOCK, DNAJC10, ATP2B1, PPP1CB, FAR1, RICTOR, CTNNB1,
SDE2, EIF2AK2, UQCRC2, FRS2, POT1, STRN, THNSL1, SRSF3, NAB1, G2E3, DDX17, TSPAN3, RPS27, TPGS2, CDC42, H3-3A, NDC1, NUDT21, CNST, ZNF879, FYTTD1, DCUN1D1, ZNF91, ADAM17, RAB11FIP2,
BNIP3P24, CMTM6, LIN7C, UBXN2B, RPL31, EFCAB14, AP5M1, CLDN12, ZNF572, DHX15, RIOK3, GTF2A1, DENND11, TMEM123, TP53BP1, ZFX, PPP4R3A, TSLIG2, CCNC, CCNI, TRAPPC11, CASD1, GOLPH3, TWF1, ZNF260

Transcription factor: ZNF24 (zinc finger protein 24)
